Organism: Homo sapiens
Source: miEAA, GO Annotations mature

microRNAs (1):
- hsa-miR-138-5p

microRNA set: negative regulation of adipose tissue development (GO:1904178)
